# nucleobase-containing small molecule interconversion

Organism: Homo sapiens
Source: Harmonizome dataset GO Biological Process Annotations
Set type: biological process
Association: gene-biological process associations from curated gene annotations
Measurement: association by literature curation

The chemical reactions and pathways by which a nucleobase, nucleoside or nucleotide small molecule is synthesized from another nucleobase, nucleoside or nucleotide small molecule. (Gene Ontology, GO_0015949)

Genes (17):
- CTPS2 (CTP synthase 2)
- GUK1 (guanylate kinase 1)
- AK2 (adenylate kinase 2)
- CMPK1 (cytidine/uridine monophosphate kinase 1)
- NME1 (NME/NM23 nucleoside diphosphate kinase 1)
- CTPS1 (CTP synthase 1)
- GSR (glutathione-disulfide reductase)
- AK1 (adenylate kinase 1)
- TXNRD1 (thioredoxin reductase 1)
- RRM1 (ribonucleotide reductase catalytic subunit M1)
- DTYMK (deoxythymidylate kinase)
- TXN (thioredoxin)
- RRM2B (ribonucleotide reductase regulatory TP53 inducible subunit M2B)
- NME4 (NME/NM23 nucleoside diphosphate kinase 4)
- GLRX (glutaredoxin)
- RRM2 (ribonucleotide reductase regulatory subunit M2)
- AK5 (adenylate kinase 5)

Link: http://amigo.geneontology.org/amigo/term/GO:0015949
